transforming growth factor beta1 production
Bos taurus, Gene Ontology annotations

The appearance of transforming growth factor-beta1 due to biosynthesis or secretion following a cellular stimulus, resulting in an increase in its intracellular or extracellular levels.

Identifier: GO:0032905
Synonyms: TGF-B1 production; TGFB1 production; transforming growth factor-beta1 production
Parent terms: is a transforming growth factor beta production
Aspect: biological process
Evidence codes: IEA electronic annotation

Genes annotated directly (2):
- FOSL2 (FOS like 2, AP-1 transcription factor subunit): involved in, IEA
- JUN (Jun proto-oncogene, AP-1 transcription factor subunit): involved in, IEA
